Gene list: Heart-L1-B
Species: Homo sapiens
Database: Enrichr library Azimuth 2023
Set type: marker genes of a cell type
Resource: https://azimuth.hubmapconsortium.org/

Genes (9):
AFF3, BANK1, CD74, GNG7, IFNG-AS1, IGHA1, IGHM, MZB1, SEL1L3
